# fluoride transmembrane transport

Organism: Homo sapiens
Source: Gene Ontology annotations
Aspect: biological process
Evidence codes: IEA electronic annotation

The process in which fluoride is transported across a membrane.

Genes annotated directly (1):
- MFSD8 (major facilitator superfamily domain containing 8): involved in, IEA

Identifier: GO:1903424
Synonyms: fluoride membrane transport; transmembrane fluoride transport
Parent terms: is a inorganic anion transport; is a monoatomic anion transmembrane transport
